# ELK4 (ETS transcription factor ELK4)

Organism: Homo sapiens
Source: ChEA3 tissue library, muscle
Content: genes co-expressed with the factor in samples of this tissue

Co-expressed genes (300):
VPS13C, HOOK3, BRD10, UBN2, ASH1L, MED13, PHC3, N4BP2L2, RALGAPA1, INO80D, AKAP9, ANKRD12, ZBTB20, RC3H1, SNX13, ZNF782, CEP350, ATG2B, KMT2C, NHLRC2, ROCK2, MBNL1, BLTP1, WDR7, BRWD1,
KANSL1L, LNPEP, CACUL1, PURA, VPS13D, USF3, MDM4, GPATCH2L, APC, PCM1, RIF1, YTHDC2, NFIA, ZNF407, PIAS2, VPS13A, VCPIP1, ZNF573, MYO9A, ZNF507, ZNF780B, MKLN1, HECTD1, UBR2, SPPL2A,
SMAD4, USP34, USP15, CHD9, ANKAR, MAP3K2, RICTOR, SENP6, CRYBG3, UBE3A, DENND4A, USP24, MLH3, ELF2, ARFGEF1, LATS1, SETD2, PCNX1, FBXL4, BICRAL, NFIB, RNF169, TUT4, MORC3, BAZ2B,
CLOCK, FNIP1, ZFX, SPG11, DMD, GOLGA4, ZNF33A, PTPN4, ZBED6, TDRD3, DIAPH2, FBXW7, HELZ, PCF11, ZNF721, TTC21B, BIRC6, HYCC2, ZNF510, ZC3H6, IKZF2, PYGO1, ATXN7, MIGA1, TOGARAM1,
SPAG9, RORA, ABCA5, CCDC66, DYRK1A, KRIT1, CDKAL1, FGD4, ATAD2B, HIPK3, TAS2R30, ICE2, MPV17L, TCP11L2, XRN1, BCLAF3, PCMTD1, DDI2, ICE1, ZNF280D, XIAP, ZNF236, ARHGEF12, ZNF808, NAA25,
USP47, GIGYF2, DMXL1, HIVEP2, MDN1, ZBTB37, CLIP1, GCFC2, SCAF8, RP11-274B21.1, ZNF264, ZBTB44, HERC1, RP11-213G2.3, NBEAL1, DPH6, UBR1, TMEM14EP, ACOX1, CLASP2, AFF1, EPC1, CEP85L, ZNF248, PDE4D,
NCOR1, ARIH1, ZC3H12C, JAK2, PRKAA2, TRIP11, MED13L, LCOR, RALGAPA2, RAB21, ZNF652, KLHL24, UBR5, SP4, BRAF, NOL9, TET2, ZNF460, SMG1P1, PPM1A, AGO3, MTR, ARID1B, MLANA, RP11-1023L17.1,
CPLANE1, RANBP2, MTPAP, LIFR, RB1CC1, CARF, MBNL2, CNOT4, ABCC9, ZNF546, SMG1, SOX6, SECISBP2, SYNE1, ZNF91, ZNF398, CLASP1, KIF1B, RPS6KA3, NEB, USP31, LRIG2, SLC60A2, MARCHF6, B3GALNT2,
DOP1A, RAB11FIP1P1, TNRC6B, AC092881.1, PEX13, PUS10, PPM1L, ATP8A1, DOCK4, NR3C1, PPP6R3, SMG1P3, CENPC, ATF7IP, SSH2, NR3C2, REV1, KDM7A, DST, MGA, ZNF594, RP11-454F8.2, SMG1P5, GAPVD1, NRIP1,
RP11-9J18.1, KPNA4, LONP2, ATP8A2P2, ASXL2, CMYA5, VPS8, HSPBAP1, CPED1, GPR18, ZNF283, ESR1, DPP8, TTBK2, CH17-472G23.4, PSME4, SOS2, ANO6, CACNA2D1, PCDHGA8, MBD5, RFX7, SAR1B, CFLAR, PLEKHM3,
LRP6, GPBP1L1, MYCBP2, ERCC6L2, ANKRD26, FBXL20, ERBIN, CTD-2540L5.9, MGAT4A, KAT6A, HIPK1, PCDHGB8P, ZNF577, PTPRQ, CARINH, ALMS1, ZNF680, NR2C2, GDAP2, TAS2R64P, UBR3, AKAP6, FILIP1L, MRPS30, CAMSAP2,
ZNF17, HCFC2, KANSL1, APPL1, ANKRD36, ZNF587B, RTTN, SCAF11, ANKHD1, ZNF776, ZNF44, NAA16, OTUD4, LTN1, PHIP, POLK, RMND5A, PREX2, ANGPT2, ECPAS, ARL17B, SPATA31G1, TPP2, TNKS2, TSPYL6
